Organism: Homo sapiens
Source: miEAA, GO Annotations indirect mature

microRNAs (17):
- hsa-miR-6794-3p
- hsa-miR-676-5p
- hsa-miR-8063
- hsa-miR-4699-3p
- hsa-miR-147a
- hsa-miR-4639-3p
- hsa-miR-4698
- hsa-miR-122-5p
- hsa-miR-22-3p
- hsa-miR-376c-3p
- hsa-miR-376b-3p
- hsa-miR-323a-3p
- hsa-miR-412-3p
- hsa-miR-376a-3p
- hsa-miR-376a-5p
- hsa-miR-6837-3p
- hsa-miR-3682-5p

microRNA set: nodal binding (GO:0038100)
